# TESK2 (testis associated actin remodelling kinase 2)

Organism: Homo sapiens
Source: KEA3, ARCHS4.coexp library
Content: genes co-expressed with the kinase across public RNA-seq samples

Co-expressed genes (300):
TREM1, LIMD2, FBXO25, RUMY3, ARHGAP27, SIRPB1, DENND1C, RIN3, RASSF2, OR5M1, SBNO2, LARP7P3, SLC25A1P1, LILRA3, TMA16, GPR32, NCF1, S1PR4, CXCR2, LILRA6, EIF3B, FERMT3, IFI30, JAML, MNDA,
ADGRE3, KLF13, WAS, SLC45A4, ITGAX, ADGRE5, XPO6, TDP2, FOXO4, ALG1L1P, ACAP1, AQP9, MARK2, MCCC2, LITAF, MYO1F, PLEKHO2, GCA, TYROBP, DOK3, MYO1G, CTDSP1, FECH, EHBP1L1, TFEB,
NCF2, SIPA1, GRK2, CTSS, PLXNC1, ALOX5, PPIAP25, NCF1B, HCK, FUT7, FAM157A, MXD1, PILRA, PRAMEF34P, GPR160, P2RY13, DEFB117, CD68, GMIP, RNF19B, MGAT1, DOCK2, ZNF646, YTHDC2, NUP54,
NLRC4, GPSM3, CTDP1, IL16, PAXIP1, FAM78A, TNFRSF10C, SEMA4A, MOB3A, KRT8P13, PBX2, SLC12A6, SIGLEC5, OR5J1P, SLC6A6, ICAM5, CSF3R, PPTC7, ARHGAP4, FFAR2, DDX52, KRT8P46, CYP4F34P, ATG16L2, ABTB1,
TLR6, MYO9B, ALAS1, ABCA7, RAC2, ARHGAP9, RPS6KA1, AGO2, FCGR3B, GLRA4, OR10AF1P, SALL4P5, FPR2, RIPOR2, NFAM1, FMNL1, RHOG, AFF1, ARHGAP30, PSD4, LCP1, OR4H12P, MSRB1, THEMIS2, RASAL3,
LGALS9, PHOSPHO1, ZDHHC18, STK10, EPSTI1, RNASEH1, RPS29P22, PTPN6, RASGRP4, CSF2RB, PROK2, HLA-E, GLT1D1, PTAFR, VN1R64P, SPMIP9, DOCK8, ICAM3, RGS14, ANP32B, ARAP1, RARA, CYTH1, RAPGEF1, SP1,
ARRB2, DHX34, ELF4, TRANK1, EVI2B, B3GNT8, SIRPB2, IL6R, AKNA, HK3, CHST15, PRKCD, TAP2, LCP2, SPI1, NOD2, CYBA, CD300LB, OGFR, UNC13D, IRF2, WDTC1, FBRS, CXCR1, IL4R,
C5AR1, RASSF3, OR2T3, FRAT1, SIGLEC14, FRAT2, LILRA1, HLA-A, SELL, SLC30A9, CD53, ELL, RXRA, STAT5B, VNN2, NADK, PIM1, CCR1, ADAM8, IL17RA, FPR1, R3HDM4, CYTH4, OSCAR, NBEAL2,
TOE1, CEACAM3, HCLS1, PLCB2, SLC13A4, MKNK2, CSK, NCF4, SECTM1, ITGB2, CORO1A, TNFRSF1B, FGR, PREX1, RBM38, KRT18P54, PFKP, LIMK2, CAPN10, CPPED1, LILRA2, TGFB1, STXBP2, REXO1L6P, MCHR1,
HCG27, SMAP2, DYSF, FGD3, RGS19, NPL, ARHGAP25, HLA-C, CCDC88B, OR10G9, HEATR1, CD37, SMC5, RAB43, PIK3R5, OR2T34, PARVG, KRT8P21, CFP, PTK2B, TLR8, ACVR2B, MAP3K3, TAP1, NCF1C,
PTPRJ, MMP25, SLC7A7, STAT6, FEN1P1, LYN, SH3BP1, OPN4, APOBR, WIPF1, LAPTM5, FKBP15, EIF4G1, MCL1, GRK6, OR5M7P, PPP1R18, EFHD2, MKI67, FAM170A, SYK, PIM2, STK40, LILRB3, PNN,
TLR4, DPEP2, LSP1, HLA-B, VASP, RASGRP2, AP5B1, LRRC25, SHKBP1, PIK3CD, VPS13D, PLBD1, LILRB2, ZBTB7B, SMCR8, SEMA4D, FAM117A, ARHGAP45, TXNIP, TNFRSF14, TCIRG1, TLE3, OR4F15, TRIM25, ADGRG3
